# hypogonadotropic hypogonadism 21 with or without anosmia

Organism: Rattus norvegicus
Source: Alliance of Genome Resources disease annotations
Evidence codes: IEA electronic annotation

A hypogonadotropic hypogonadism that has material basis in heterozygous mutation in the FLRT3 gene on 20p11, sometimes in association with mutations in other genes.

Associated genes (1):
- Flrt3 (fibronectin leucine rich transmembrane protein 3): implicated via orthology, IEA based on FLRT3 (Hsa)

Identifier: DOID:0090093
Synonyms: HH21
Parent terms: is a autosomal dominant disease; is a hypogonadotropic hypogonadism; is a Olfaction Disorders
